Structure: amnioproctodeal invagination
Species: Drosophila melanogaster
Database: Alliance of Genome Resources curated wild-type expression
Description: The posterior invagination of ectoderm that gives rise to part of the digestive system.
Identifier: FBbt:00000123
Parent terms: is a multicellular structure; part of gastrula embryo
Child terms with annotated genes: inclusive hindgut primordium (308)
Further genes annotated only to more specific terms: 301

Genes expressed here (47):
- 14-3-3epsilon (14-3-3epsilon): (embryonic stage 7, immunohistochemistry) PMID:10330502; (embryonic stage 8, immunohistochemistry) PMID:10330502
- 18w (18 wheeler): (embryonic stage 8, transcript expression) PMID:7600965
- aay (astray): (embryonic stage 5, RNA in situ) PMID:11102367; (embryonic stage 6, RNA in situ) PMID:11102367; 2 more
- Adar (Adenosine deaminase acting on RNA): (embryonic stage 8, RNA in situ) PMID:19720447; (embryonic stage 6, RNA in situ) PMID:19720447; 1 more
- Adh (Alcohol dehydrogenase): (embryonic stage 8, RNA in situ) PMID:12622732; (embryonic stage 6, RNA in situ) PMID:12622732; 1 more
- aPKC (atypical protein kinase C): (embryonic stage 7, RNA in situ) PMID:10995441; (embryonic stage 8, RNA in situ) PMID:10995441; 1 more
- beta-Spec (beta Spectrin): (embryonic stage 10, immunohistochemistry) PMID:7925008
- bib (big brain): (embryonic stage 7, immunohistochemistry) PMID:9367444
- blot (bloated tubules): (embryonic stage 6, RNA in situ) PMID:10433833
- bowl (brother of odd with entrails limited): (embryonic stage 9, northern) PMID:8670819; (embryonic stage 7, northern) PMID:8670819; 1 more
- byn (brachyenteron): (embryonic stage 8, in situ reporter) PMID:16598258
- cad (caudal): (extended germ band stage, RNA in situ) PMID:16453641; (extended germ band stage, RNA in situ) PMID:2433048; 1 more
- capt (capulet): (embryonic stage 7, RNA in situ) PMID:10847682; (embryonic stage 8, RNA in situ) PMID:10847682; 2 more
- CASK (CASK): (embryonic stage 9, immunohistochemistry) PMID:11409895; (embryonic stage 10, immunohistochemistry) PMID:11409895; 4 more
- CG3036 (uncharacterized protein): (embryonic stage 9, RNA in situ) PMID:18255354; (embryonic stage 10, RNA in situ) PMID:18255354; 4 more
- cher (cheerio): (embryonic stage 8, immunohistochemistry) PMID:21857973
- Delta (delta): (embryonic stage, immunohistochemistry) PMID:8330521
- Dg (Dystroglycan): (embryonic stage 7, immunohistochemistry) PMID:18820475; (embryonic stage 6, immunohistochemistry) PMID:18820475
- disco (disconnected): (embryonic stage 6, RNA in situ) PMID:1901263; (embryonic stage 6, immunohistochemistry) PMID:1901263
- dnt (doughnut on 2): (gastrula stage, northern) PMID:10231580
- Dok (Downstream of kinase): (embryonic stage 11, immunohistochemistry) PMID:16339186; (embryonic stage 9, immunohistochemistry) PMID:16339186; 10 more
- emc (extra macrochaetae): (embryonic stage 7, RNA in situ) PMID:7956831; (embryonic stage 6, RNA in situ) PMID:7956831
- gbb (glass bottom boat): (embryonic stage 10, RNA in situ) PMID:1601181
- Gcn2 (Gcn2): (embryonic stage 6, northern) PMID:9139706
- Idgf1 (Imaginal disc growth factor 1): (embryonic stage, transcript expression) PMID:9847235
- Idgf2 (Imaginal disc growth factor 2): (embryonic stage, transcript expression) PMID:9847235
- Idgf3 (Imaginal disc growth factor 3): (embryonic stage, transcript expression) PMID:9847235
- Idgf4 (Imaginal disc growth factor 4): (embryonic stage, transcript expression) PMID:9847235
- ko (knockout): (embryonic stage 11, in situ reporter) PMID:9311990
- lola (longitudinals lacking): (embryonic stage 11, RNA in situ) PMID:12897787
- lov (jim lovell): (embryonic stage 9, immunohistochemistry) PMID:23620738; (embryonic stage 10, immunohistochemistry) PMID:23620738
- MFS14 (Major Facilitator Superfamily Transporter 14): (embryonic stage 7, RNA in situ) PMID:18255354; (embryonic stage 6, RNA in situ) PMID:18255354; 2 more
- mth (methuselah): (embryonic stage 8, RNA in situ) PMID:22711569
- mthl1 (methuselah-like 1): (embryonic stage 5, RNA in situ) PMID:22711569; (embryonic stage 6, RNA in situ) PMID:22711569; 2 more
- mthl11 (methuselah-like 11): (embryonic stage 8, RNA in situ) PMID:22711569
- Ppn (Papilin): (embryonic stage 8, RNA in situ) PMID:12666201
- pyr (pyramus): (embryonic stage 7, RNA in situ) PMID:15084280
- RhoGEF3 (Rho guanine nucleotide exchange factor 3): (embryonic stage 6, RNA in situ) PMID:11455443
- Rnp4F (RNA-binding protein 4F): (embryonic stage 9, RNA in situ) PMID:17582706; (embryonic stage 8, immunohistochemistry) PMID:17582706; 4 more
- RtGEF (Rho-type guanine nucleotide exchange factor): (embryonic stage 7, RNA in situ) PMID:9073073; (embryonic stage 6, RNA in situ) PMID:9073073; 2 more
- Sas10 (Something about silencing 10): (embryonic stage 10, RNA in situ) PMID:17582706
- scb (scab): (embryonic stage 7, RNA in situ) PMID:9409675
- Syx1A (Syntaxin 1A): (embryonic stage 9, RNA in situ) PMID:8978057
- Ten-m (Tenascin major): (embryonic stage 8, immunohistochemistry) PMID:21857973
- ths (thisbe): (embryonic stage 7, RNA in situ) PMID:15084280
- tok (tolkin): (embryonic stage, northern) PMID:7813777
- woc (without children): (embryonic stage 8, RNA in situ) PMID:10993670; (embryonic stage 7, RNA in situ) PMID:10993670; 1 more
